Disease: Prostatic Neoplasms
Species: Homo sapiens
Database: Comparative Toxicogenomics Database
Identifier: MESH:D011471

Marker or mechanism genes (625):
- AAAS: PMID 24763052
- ABCC4: PMID 17003774
- ABCG5: PMID 22919386
- ABO: PMID 17013881
- ABR (ABR activator of RhoGEF and GTPase): PMID 24763052
- ACE: PMID 17465223
- ACHE: PMID 20356562
- ACRBP: PMID 17013881
- ACSL4 (acyl-CoA synthetase long chain family member 4): PMID 17013881
- ACSM3: PMID 19208208
- ADAM26A: PMID 17013881
- ADAM28: PMID 29662167
- ADAM9: PMID 17018608
- ADAMTS8: PMID 29610475
- ADI1: PMID 17786183
- ADRB2: PMID 18454446
- AGR2: PMID 17013881, 25237833
- AHCYL2: PMID 24763052
- AHR: PMID 20140206
- AKAP13 (A-kinase anchoring protein 13): PMID 28319090
- AKR1C3: PMID 17507624, 18306354
- AKT1: PMID 15682402, 29610475, 33129824
- AKT2: PMID 33129824
- ALAD: PMID 24500903
- ALDH1A2: PMID 16166285
- ALOX12B: PMID 30258081
- ALOX5: PMID 30258081
- ALOXE3: PMID 22919386
- AMACR: PMID 17173048, 22919386, 24763052
- ANTXR2: PMID 29662167
- ANXA1: PMID 17566973
- ANXA3: PMID 17013881
- ANXA4: PMID 17013881
- AOX1: PMID 19208208
- APC: PMID 17363566, 29610475
- APEX1: PMID 16406883, 29541389
- APPL2: PMID 17013881
- AR: PMID 11742035, 12237244, 15389811, 15790600, 16266977
- ARG2: PMID 23424623
- ARHGEF5: PMID 17013881
- ARID1A: PMID 29610475, 29662167
- ARID2: PMID 29610475
- ARID4A: PMID 29610475
- ARL6IP1 (ARL6 interacting reticulophagy regulator 1): PMID 17199135
- ASH1L: PMID 29662167
- ASZ1: PMID 17013881
- ATAD3A: PMID 21584487
- ATF3: PMID 16516039
- ATM: PMID 17502119, 25415046, 26098866, 29610475
- ATP7B: PMID 25320179
- ATR: PMID 25415046
- AURKA: PMID 17898866
- AZGP1: PMID 17173048
- B2M: PMID 17404077
- B4GALT4 (beta-1,4-galactosyltransferase 4): PMID 17013881
- BAD: PMID 17542986, 19593445
- BAP1: PMID 25231345
- BAX: PMID 17542986
- BAZ2A: PMID 25485837
- BCAR1: PMID 29295717
- BCAS1 (brain enriched myelin associated protein 1): PMID 15583422
- BCL2: PMID 16733517
- BGLAP: PMID 14666681
- BIRC5: PMID 29541389
- BMP7 (bone morphogenetic protein 7): PMID 17013881, 19283074
- BMPR1B: PMID 17013881
- BNIP3: PMID 18163427
- BRAF: PMID 25735316, 29610475
- BRCA1: PMID 17585057
- BRCA2: PMID 29610475
- BRD4: PMID 24763052
- BRPF1: PMID 29610475
- CALCA: PMID 16222118
- CALR: PMID 17566973
- CAMKK2: PMID 28634229
- CAPNS1: PMID 17013881
- CASP9 (caspase 9): PMID 17199135
- CASZ1: PMID 29662167
- CAV1: PMID 15948133, 22159333
- CAV2: PMID 15583422
- CBR1: PMID 17013881
- CBX1: PMID 17199135
- CCHCR1: PMID 21743467
- CCND1: PMID 17606477
- CCND2: PMID 17016690
- CCNH: PMID 30705370
- CD276: PMID 30614027
- CD9: PMID 17013881
- CDC25B: PMID 39180863
- CDC27: PMID 29610475
- CDH1: PMID 16813949, 22581815, 29295717, 29610475
- CDH12: PMID 29662167
- CDH13: PMID 17288544, 18264096
- CDK12: PMID 29610475
- CDK2AP2: PMID 17013881
- CDKN1A: PMID 12727815, 15598783
- CDKN1B: PMID 12727815, 20932324, 29610475
- CELF2: PMID 28319090
- CENPF: PMID 29581250
- CHD1: PMID 29610475
- CHD3: PMID 29610475
- CHD6: PMID 29610475
- CHD7: PMID 29610475
- CHEK2: PMID 12533788
- CHST14: PMID 27415467
- CIZ1: PMID 24763052
- CLDN3: PMID 17013881
- CLDN7: PMID 17013881
- CLDN9: PMID 17013881
- CLIC4: PMID 17199135
- CLPTM1L: PMID 19151717
- CLU: PMID 17148459
- CNN3: PMID 17013881
- CNOT3: PMID 29610475, 29662167
- COL15A1: PMID 29610475
- COL5A1: PMID 29610475
- COL5A3: PMID 29610475
- COMT (catechol-O-methyltransferase): PMID 17013881
- CPNE3: PMID 18264096
- CREB3L4: PMID 27415467
- CREBBP: PMID 15378487, 25735316
- CREG1: PMID 17013881
- CRYAB: PMID 17199135
- CRYL1: PMID 17013881
- CSRP1: PMID 17199135
- CST1: PMID 19208208
- CST6: PMID 19503093
- CTBP2: PMID 18264096
- CTNNB1: PMID 17363566, 29610475
- CTSB: PMID 19503093
- CTSD: PMID 17013881
- CUL3: PMID 29610475
- CX3CL1: PMID 17199135
- CXCL12: PMID 17785557
- CXCL8: PMID 16606632, 17606477
- CYP11B2: PMID 25735316
- CYP17A1: PMID 15538743, 16424004, 16859836, 16998812, 17592021
- CYP19A1 (cytochrome P450 family 19 subfamily A member 1): PMID 16424004, 17704407
- CYP1A1: PMID 11275366, 17919073
- CYP1B1: PMID 17704407
- CYP2A6: PMID 21716162
- CYP2C18 (cytochrome P450 family 2 subfamily C member 18): PMID 21716162
- CYP2C19: PMID 21716162
- CYP2D22: PMID 17013881
- CYP2E1: PMID 12771559
- CYP3A4: PMID 15496535
- CYP3A43: PMID 15894682
- CYP3A5: PMID 18306354
- CYP7B1: PMID 17639508
- DAB2IP: PMID 18073375
- DAG1: PMID 17013881
- DCAF6: PMID 24763052
- DCXR: PMID 17013881
- DDR1: PMID 24763052
- DEFB1: PMID 17013881
- DEGS1: PMID 17013881
- DHDH: PMID 21716162
- DHX30: PMID 29610475
- DNAJC10: PMID 17013881
- DNAJC3 (DnaJ heat shock protein family (Hsp40) member C3): PMID 17013881
- DNASE1L2: PMID 17013881
- DNMT1: PMID 22581815
- DNMT3B: PMID 16012746
- DOT1L: PMID 32814769
- EAF2: PMID 20564326
- EFEMP2 (EGF-like fibulin extracellular matrix protein 2): PMID 17929269
- EGF: PMID 16340751
- EGFR: PMID 15302576, 17136230, 17914592
- EGR1: PMID 16552752
- EHBP1: PMID 23593118
- EHF: PMID 17013881
- EHHADH: PMID 29610475
- EI24: PMID 17013881
- EIF2AK2: PMID 17199135
- EIF3A: PMID 17013881
- EIF3H: PMID 14997205
- ELAC2: PMID 16114055
- EMP1: PMID 17199135
- EMP3: PMID 15583422
- ENPP5: PMID 17013881
- EPCAM: PMID 17013881
- EPHX1: PMID 17919073, 21716162, 24763052
- EPS8L3: PMID 19223546
- ERBB2: PMID 11222871, 16984552, 17363613
- ERBB3: PMID 17634423
- ERCC2 (ERCC excision repair 2, TFIIH core complex helicase subunit): PMID 17695467
- ERF (ETS2 repressor factor): PMID 29610475
- ERG: PMID 17173048, 18798265, 19396168, 25735316, 27223260
- ERP29: PMID 17013881
- ERP44: PMID 17013881
- ESR1: PMID 16220300, 17176215
- ESR2: PMID 15046698, 16220300, 16921512, 17132221, 17639508
- ETV1: PMID 17173048, 17671502, 27783944
- ETV3: PMID 29610475
- ETV4: PMID 17173048, 27783944
- ETV5: PMID 27783944
- EWSR1: PMID 27783944
- EZH2 (enhancer of zeste 2 polycomb repressive complex 2 subunit): PMID 17003774, 17173048, 21903722
- EZR: PMID 17013881, 17566973, 24763052
- FAF2: PMID 17199135
- FBLN1: PMID 17929269
- FBLN5 (fibulin 5): PMID 17929269
- FBXO44: PMID 17199135
- FGF10: PMID 21743467
- FGF2: PMID 12644816
- FGFR4: PMID 15448004
- FHIT: PMID 17548701
- FOLH1: PMID 18247401, 21923190
- FOXA1: PMID 22610119, 26457646, 29295717, 29610475, 32690948
- FOXA3: PMID 22919386
- FOXC1: PMID 17199135
- FOXO1: PMID 29662167
- FOXP4: PMID 20676098
- GADD45A: PMID 19190346
- GALNT3: PMID 17013881
- GCNT1 (glucosaminyl (N-acetyl) transferase 1): PMID 15882971
- GDF15: PMID 16775185, 23996089
- GGT1: PMID 17013881
- GHR: PMID 17220348
- GJA1: PMID 17199135
- GNG5: PMID 17013881
- GNMT: PMID 17332283
- GOLGA4 (golgin A4): PMID 17013881
- GPX3: PMID 17804715
- GRB7: PMID 17013881
- GREB1: PMID 16496412
- GRHPR: PMID 17013881
- GRPR: PMID 17204703
- GSK3B: PMID 16421604, 25246272
- GSTA1: PMID 15616829
- GSTCD: PMID 21716162
- GSTK1: PMID 17013881
- GSTM1: PMID 11275366, 18304461, 22564066
- GSTM3: PMID 14968442
- GSTO1: PMID 17013881
- GSTP1: PMID 11196146, 15538743, 17173048, 19223546, 22581815
- GSTT1: PMID 11275366, 16998812, 17507624, 22564066
- GSTT3: PMID 17013881
- GUCD1: PMID 24763052
- H2BC8: PMID 19208208
- H4C8: PMID 19208208
- HAO1: PMID 17013881
- HBG1: PMID 19208208
- HBG2: PMID 19208208
- HDAC6: PMID 24763052
- HERPUD1: PMID 17013881
- HIF1A: PMID 16205110
- HMGB2 (high mobility group box 2): PMID 29877212
- HMGN5: PMID 22109888
- HMOX1: PMID 25246272
- HNF1B (HNF1 homeobox B): PMID 18264096, 18758462
- HNRNPH1: PMID 17566973
- HOXB13: PMID 23104005, 24239177, 24390282, 26457646, 32690948
- HOXB9: PMID 27182052
- HOXD3: PMID 19283074
- HPGD: PMID 17013881
- HPN: PMID 15583422, 16783571
- HRAS: PMID 29610475
- HSD17B1 (hydroxysteroid 17-beta dehydrogenase 1): PMID 17507624
- HSD17B3: PMID 12210481
- HSD3B1: PMID 17826523
- HSD3B2: PMID 17823934
- HSP90AB1: PMID 17566973
- HSP90B1: PMID 17566973
- HSPA1A: PMID 15764345
- ICAM1 (intercellular adhesion molecule 1): PMID 16606632
- ID3: PMID 17199135
- IDH1: PMID 29610475
- IGF1: PMID 16465378, 19208208, 24586243
- IGF2R (insulin like growth factor 2 receptor): PMID 29610475
- IGFBP3: PMID 15318950, 16000583, 24586243
- IGSF5: PMID 17013881
- IL10: PMID 16284379, 17999153, 18174250
- IL16: PMID 18264096
- IL17RC: PMID 17603628
- IL17RD: PMID 16474841
- IL18: PMID 17688413
- IL1RN: PMID 16106254, 16284379
- IL2: PMID 17115417
- IL6: PMID 15672864, 17196171, 19011039, 19240160, 25970160
- IL6ST: PMID 29610475, 29662167
- INS: PMID 12610512
- INTS4: PMID 24763052
- IRAK4: PMID 16537705
- IRS1: PMID 15678496
- ITGB3 (integrin subunit beta 3): PMID 16158739
- ITPR1: PMID 17199135
- ITSN1: PMID 29610475
- ITSN2: PMID 29610475
- IVNS1ABP: PMID 19208208
- JADE2: PMID 29610475
- JAK1: PMID 29610475
- JAK2: PMID 17199135
- JAZF1: PMID 18264096
- JMJD6: PMID 30619488
- JUP: PMID 17013881
- KAT6A: PMID 29662167
- KDELR1: PMID 17013881
- KDM6A: PMID 29610475
- KEAP1: PMID 24763052, 29610475
- KLF15: PMID 17013881
- KLF6: OMIM 176807
- KLK2 (kallikrein related peptidase 2): PMID 15643194, 17085659
- KLK3: PMID 12644816, 15790600, 16424004, 16442593, 16984552
- KLK5: PMID 16517595
- KLKP1: PMID 16541416
- KMT2A: PMID 29610475
- KMT2C: PMID 29610475
- KMT2D: PMID 29610475
- KRAS: PMID 29610475
- LAMB2: PMID 17013881
- LAMC1: PMID 17199135
- LCE2B: PMID 29662167
- LDAH: PMID 20676098
- LDHB: PMID 17566973
- LEP: PMID 15042602
- LIFR: PMID 19208208
- LITAF: PMID 29845714
- LMTK2 (lemur tail kinase 2): PMID 18264097
- LPAR1: PMID 16809448
- LPL: PMID 15386377
- LRP1B: PMID 29662167
- LRP2: PMID 22919386
- LZTS1: PMID 12377406
- M6PR (mannose-6-phosphate receptor, cation dependent): PMID 17199135
- MACIR: PMID 30705370
- MAD1L1 (mitotic arrest deficient 1 like 1): OMIM 176807
- MAP2K1: PMID 32512071
- MAP2K2: PMID 32512071
- MAP2K3 (mitogen-activated protein kinase kinase 3): PMID 32512071
- MAP2K5: PMID 32512071
- MAP2K6: PMID 32512071
- MAP3K1: PMID 29662167
- MAP3K7: PMID 17199135
- MAPK3: PMID 24763052
- MAPK9 (mitogen-activated protein kinase 9): PMID 32512071
- MATN4: PMID 29610475
- MBD1: PMID 29610475
- MBD2: PMID 17013881
- MBTPS1: PMID 17013881
- MC2R: PMID 17013881
- MDM2: PMID 20875869
- MED12: PMID 22610119, 29610475
- MET: PMID 29610475
- MGA: PMID 29610475
- MIF: PMID 17728788
- MIR106A: PMID 29845714
- MIR21: PMID 23272133
- MLH1: PMID 15583422
- MME: PMID 17173048
- MMP13: PMID 15138554
- MMP9: PMID 16606632
- MPO (myeloperoxidase): PMID 21716162
- MRE11: PMID 29610475
- MSH3: PMID 18355840
- MSMB: PMID 17013881, 18264096, 18264097
- MSR1: PMID 16998812
- MT2A (metallothionein 2A): PMID 16574721, 17914565
- MTAP: PMID 21716162
- MTHFR: PMID 17967524
- MTOR: PMID 33129824
- MUC4: PMID 17013881
- MXI1: OMIM 176807
- MYBBP1A: PMID 29610475
- MYC: PMID 17173048, 23704919, 29295717, 32512071
- MYCL: PMID 26005866
- MYH14: PMID 17013881
- NAGK: PMID 17013881
- NAGLU: PMID 17013881
- NAT1: PMID 12618593
- NAT2: PMID 12618593, 12622714, 15717312, 16083506
- NBN (nibrin): PMID 14973119, 25415046
- NCOA1: PMID 12237244
- NCOA2: PMID 12237244
- NCOA3: PMID 11927493, 12237244
- NCOA7: PMID 29662167
- NCOR1: PMID 29610475
- NDRG1: PMID 15341671
- NDST2: PMID 29610475
- NDST4: PMID 29662167
- NEAT1: PMID 29662167
- NECTIN2: PMID 30614027
- NFE2L2: PMID 20124447, 23441843
- NFIC: PMID 17199135
- NGFR (nerve growth factor receptor): PMID 17409433, 18056468
- NIPAL3: PMID 17173048
- NKX3-1: PMID 16817226, 17173048, 17202838, 22610119, 32690948
- NOL8: PMID 30125550
- NOS3: PMID 12429631, 12445681, 16458450
- NOX3: PMID 29610475
- NPR3: PMID 19208208
- NQO1: PMID 17507624
- NR3C1: PMID 17199135
- NRP1: PMID 17013881
- NUCB2 (nucleobindin 2): PMID 17013881
- OGG1: PMID 11956079, 14634453
- OLFM1: PMID 19208208
- ONECUT2: PMID 29581250
- P4HB: PMID 17013881
- PAK6: PMID 18642328
- PALB2: PMID 29610475
- PAQR4: PMID 27415467
- PARD3: PMID 28319090
- PARP1 (poly(ADP-ribose) polymerase 1): PMID 15342424
- PATJ: PMID 17013881
- PAWR: PMID 15877079
- PAX6: PMID 29610475
- PBSN: PMID 17013881
- PCAT1: PMID 26752646
- PCDH11Y: PMID 16637074
- PCDH8 (protocadherin 8): PMID 19208208
- PDE4D (phosphodiesterase 4D): PMID 16740699, 29662167
- PDHA1: PMID 17013881, 29335542
- PDIA3: PMID 17566973
- PDP1: PMID 29335542
- PDS5A: PMID 29610475
- PDZK1 (PDZ domain containing 1): PMID 17013881
- PDZK1IP1: PMID 17013881
- PENK: PMID 17199135
- PGAM2: PMID 17013881
- PGRMC1: PMID 17199135
- PHGDH: PMID 17013881
- PIGP: PMID 24763052
- PIK3CA: PMID 17013881, 29610475
- PIK3CB: PMID 29610475
- PIK3CD: PMID 17199135
- PIK3R1: PMID 29610475, 29662167, 33129824
- PIK3R2: PMID 29610475
- PITX3 (paired like homeodomain 3): PMID 27415467
- PKP3: PMID 17013881
- PLAU: PMID 11454671, 16430655, 17192053
- PLAUR: PMID 15302576
- PLEK2: PMID 17013881
- PLPP1: PMID 29662167
- PML: PMID 29335545
- PMS1: PMID 29610475
- PODXL: PMID 16434482
- POLK: PMID 26046662
- PON1: PMID 12783936, 15538743, 21716162
- PPARA: PMID 22919386
- PPFIBP2: PMID 26443449
- PPL: PMID 29610475
- PPP2R2A: PMID 29662167
- PPP3CA: PMID 17199135
- PRDX2: PMID 17566973
- PRKACB: PMID 16949795
- PRKCZ: PMID 16931574
- PRKDC: PMID 17196815, 25415046
- PRNP: PMID 17199135
- PRRX1: PMID 19208208
- PRSS8: PMID 16541421
- PSCA: PMID 16015594
- PSMC3IP: PMID 17013881
- PTEN: PMID 16421604, 17173048, 19081794, 19396168, 20729295
- PTGS2: PMID 10753955, 14754878, 15126378, 16506214, 17609663
- PTHLH: PMID 16243370
- PTPRC: PMID 29610475
- PTPRK: PMID 17013881
- PTRH2: PMID 17199135
- PVR: PMID 30614027
- PYHIN1: PMID 29610475
- QARS1: PMID 17013881
- RAB4B: PMID 17013881
- RAD23B: PMID 19208208
- RAF1: PMID 32512071
- RAG1: PMID 29610475
- RALBP1: PMID 17013881
- RASD1: PMID 17013881
- RB1: PMID 29610475
- REC8: PMID 17013881
- RFK: PMID 21308351
- RFX6: PMID 24390282
- RGMB: PMID 29662167
- RHPN1-AS1: PMID 36125241
- RLIM: PMID 19208208
- RLN2: PMID 16434975
- RNASE4: PMID 17013881
- RNASEL: PMID 16114055, 17020975, 27318894
- RNF130: PMID 17013881
- RNF31: PMID 29610475
- RNF43: PMID 29610475
- ROBO1: PMID 29662167
- ROBO2: PMID 29662167
- RPL10: PMID 17013881
- RPL11: PMID 29662167
- RPL12: PMID 17013881
- RPN2 (ribophorin II): PMID 17013881
- RPRD2: PMID 29610475
- RPS19: PMID 17199135
- RRAS: PMID 17013881
- RUNX1: PMID 17909013
- RXRA: PMID 15318950
- SAMD9: PMID 29610475
- SBP: PMID 17013881
- SCHLAP1: PMID 24076601
- SDF2L1: PMID 17013881
- SELENOP: PMID 12235003
- SELENOS: PMID 17013881
- SENP6: PMID 29662167
- SERINC3: PMID 17013881
- SERPINA3: PMID 18383875
- SERPINB10: PMID 16172807
- SERPINE1 (serpin family E member 1): PMID 16172807
- SESN3: PMID 24763052
- SETD2: PMID 29610475
- SETDB1: PMID 29610475
- SF3B1: PMID 29610475
- SHBG: PMID 17220347
- SIL1: PMID 17013881
- SIRT1: PMID 21062352
- SLC12A2: PMID 17013881
- SLC22A3: PMID 17173048
- SLC26A4: PMID 17013881
- SLC31A1: PMID 25320179
- SLC39A1: PMID 16700911, 19208208
- SLC4A2: PMID 29610475
- SLC6A20B: PMID 17013881
- SLC7A1: PMID 11401523
- SMARCA1: PMID 29610475
- SMARCAD1: PMID 29610475
- SOD2: PMID 12592389, 17465268, 17646272, 18829485, 19074884
- SOX2: PMID 27415467
- SP5: PMID 17013881
- SPATA18: PMID 29610475
- SPEN: PMID 29610475
- SPINK1: PMID 25735316
- SPINK5: PMID 17013881
- SPOCK1: PMID 17929269
- SPON2: PMID 19208208
- SPOP (speckle type BTB/POZ protein): PMID 22610119, 29295717, 29610475
- SRD5A1: PMID 18500220, 20564326
- SRD5A2: PMID 16998812, 17136762, 17823934, 18306354, 18500220
- SSBP2: PMID 18559593
- SSR2: PMID 17013881
- SSX2 (SSX family member 2): PMID 17929270
- ST14 (ST14 transmembrane serine protease matriptase): PMID 17013881
- STAB2: PMID 29610475
- STARD10: PMID 17013881
- STARD3: PMID 17013881, 17592021
- STAT3: PMID 14975756, 16427044, 25970160
- STEAP4: PMID 25320179
- STMN1: PMID 17455228
- STX4: PMID 17013881
- SULT1A1: PMID 14973106
- SULT1E1: PMID 17013881
- SULT2A1: PMID 21716162
- SULT2B1: PMID 21716162
- SURF4: PMID 17013881
- TAF1L: PMID 29610475
- TAP1: PMID 29610475
- TBC1D2 (TBC1 domain family member 2): PMID 29610475
- TBL1XR1: PMID 29662167
- TBX3: PMID 29662167
- TBXAS1: PMID 22919386
- TCEAL7: PMID 19208208
- TCN2: PMID 17013881
- TCP1: PMID 17566973
- TERT (telomerase reverse transcriptase): PMID 19151717, 21743467
- TET2 (tet methylcytosine dioxygenase 2): PMID 23593118
- TGFB1: PMID 15159307, 18082198
- TGFBR2: PMID 18381416
- THYN1: PMID 17199135
- TIMP4 (TIMP metallopeptidase inhibitor 4): PMID 17013881
- TIRAP (TIR domain containing adaptor protein): PMID 16284379
- TJP3: PMID 17013881
- TLR4: PMID 17301271
- TLR5: PMID 16284379
- TLR6: PMID 16537705
- TMEFF2: PMID 23405127
- TMF1: PMID 19208208
- TMOD1: PMID 17199135
- TMPRSS2 (transmembrane serine protease 2): PMID 18798265, 25735316, 28783165, 29610475
- TMSB4X: PMID 17916567
- TNFRSF10A: PMID 17199135
- TNFRSF21: PMID 11753679
- TOM1L1: PMID 17013881
- TOP2A: PMID 17363613
- TP53: PMID 16434975, 17202838, 20875869, 21946351, 25735316
- TPBG: PMID 17013881
- TPD52: PMID 17875733, 27415467
- TPD52L1: PMID 17013881
- TPP1: PMID 17013881
- TPT1: PMID 17199135
- TRAF1 (TNF receptor associated factor 1): PMID 17013881
- TRP63: PMID 22581815
- TRPM4: PMID 29610475
- TST: PMID 17013881
- TTC9C: PMID 17013881
- TXNDC5: PMID 17199135
- TXNRD2: PMID 21716162
- TYMS: PMID 15999119
- U2AF1: PMID 29610475
- UCK2: PMID 24763052
- UCP3: PMID 22919386
- UGT2B15 (UDP glucuronosyltransferase family 2 member B15): PMID 16859836
- UGT2B17: PMID 17826523
- UMPS: PMID 15999119, 19082440
- UNC13D: PMID 29610475
- USO1: PMID 17013881
- USP28: PMID 29610475, 29662167
- USP7 (ubiquitin specific peptidase 7): PMID 29610475
- UXT: PMID 19318562
- VAV3: PMID 17909013
- VCP: PMID 29693262
- VDR: PMID 20347977
- VEGFA: PMID 12893367, 16606632, 16908180, 20052738
- VIM: PMID 17566973, 24763052
- VIP: PMID 19189304
- VPS52: PMID 24763052
- WAC: PMID 28319090
- WASF3: PMID 29610475
- WNT10B: PMID 27415467
- WNT4: PMID 17013881
- XPO1: PMID 29610475
- XRCC1: PMID 16406883, 17196815, 17486273
- ZBED1: PMID 17199135
- ZBTB16: PMID 24763052
- ZBTB20: PMID 28319090
- ZFAND5: PMID 17199135
- ZFHX3: PMID 16637072, 17013881, 29610475
- ZFP36L2: PMID 17199135
- ZIC2: PMID 17173048
- ZMYM3: PMID 24763052, 29610475, 29662167
- ZNF160: PMID 17199135
- ZNF292: PMID 29610475, 29662167

Therapeutic target genes (23):
- AR (androgen receptor): PMID 11742035, 12237244, 15389811, 15790600, 16266977
- CDKN1B (cyclin dependent kinase inhibitor 1B): PMID 12727815, 20932324, 29610475
- DIABLO (diablo IAP-binding mitochondrial protein): PMID 17718901
- EGFR (epidermal growth factor receptor): PMID 15302576, 17136230, 17914592
- ESR2 (estrogen receptor 2): PMID 15046698, 16220300, 16921512, 17132221, 17639508
- FASLG (Fas ligand): PMID 17875776
- IGFBP3 (insulin like growth factor binding protein 3): PMID 15318950, 16000583, 24586243
- IGFBP6 (insulin like growth factor binding protein 6): PMID 15846301
- IGFBP7 (insulin like growth factor binding protein 7): PMID 12592389
- IL24 (interleukin 24): PMID 14678967, 21671747
- IL27 (interleukin 27): PMID 21801027, 24028178
- IL6 (interleukin 6): PMID 15672864, 17196171, 19011039, 19240160, 25970160
- MT2A (metallothionein 2A): PMID 16574721, 17914565
- NGFR (nerve growth factor receptor): PMID 17409433, 18056468
- NPPA (natriuretic peptide A): PMID 18225537
- SERPINF1 (serpin family F member 1): PMID 21671747
- SLC5A5 (solute carrier family 5 member 5): PMID 12489024, 14633711
- SOD2 (superoxide dismutase 2): PMID 12592389, 17465268, 17646272, 18829485, 19074884
- TERC (telomerase RNA component): PMID 16520278
- TGFA (transforming growth factor alpha): PMID 17136230
- TNFSF10 (TNF superfamily member 10): PMID 16368536, 17636462, 17718901, 21209944
- TPD52 (tumor protein D52): PMID 17875733, 27415467
- ZBTB7A (zinc finger and BTB domain containing 7A): PMID 23727861
